Curated Gene Ontology annotations of one organism
Evidence codes: ISS sequence or structural similarity

mitochondrial inner membrane (cellular component, GO:0005743)
- MT-CYB (Cytochrome b): located in, ISS

Organism: Thomasomys ischyrus
